GTF2A2
Homo sapiens, miEAA, NPInter mature

microRNAs (12):
hsa-miR-129-2-3p hsa-miR-129-5p hsa-miR-1298-5p hsa-miR-224-5p hsa-miR-296-3p hsa-miR-329-3p hsa-miR-339-5p hsa-miR-362-5p hsa-miR-371a-3p hsa-miR-4429 hsa-miR-491-3p hsa-miR-500b-5p
